GO term: ceramide transport
Species: Candida albicans SC5314
Database: Gene Ontology annotations
Description: The directed movement of ceramides into, out of or within a cell, or between cells, by means of some agent such as a transporter or pore. Ceramides are a class of lipid composed of sphingosine linked to a fatty acid.
Identifier: GO:0035627
Parent terms: is a lipid transport; is a nitrogen compound transport
Child terms with annotated genes: ER to Golgi ceramide transport (4)
Aspect: biological process
Evidence codes: IBA biological aspect of ancestor

Genes annotated directly (1):
- HET1 (Het1p): involved in, IBA

Further genes annotated to more specific terms (4):
- CAALFM_C504050WA (uncharacterized protein)
- OSH3 (oxysterol-binding protein related protein)
- TCB1
- TCB3
